Organism: Mus musculus
Source: Enrichr library MGI Mammalian Phenotype 2017
Set type: genes associated with a phenotype

Genes (16):
Adora2a, Aqp4, Cst3, Dapk1, F11, Gpx3, Hsph1, Mmp9, Nos1, Nox4, Panx2, Pla2g4a, Pld1, Tlr4, Ucp2, Vwf

Set: MP:0006059 decreased susceptibility to ischemic brain injury
